Organism: Homo sapiens
Source: miEAA, miRPathDB GO Biological process mature

microRNAs (4):
hsa-miR-1-3p, hsa-miR-103a-3p, hsa-miR-31-3p, hsa-miR-92a-1-5p

microRNA set: mRNA cleavage
